microRNA set: negative regulation of GTPase activity (GO:0034260)
Species: Mus musculus
Database: miEAA, GO Annotations indirect mature

microRNAs (71):
- mmu-let-7b-5p
- mmu-miR-1192
- mmu-miR-1195
- mmu-miR-1199-5p
- mmu-miR-124-3p
- mmu-miR-129-1-3p
- mmu-miR-129-2-3p
- mmu-miR-1298-5p
- mmu-miR-133a-3p
- mmu-miR-136-5p
- mmu-miR-149-5p
- mmu-miR-15a-5p
- mmu-miR-15b-5p
- mmu-miR-16-5p
- mmu-miR-17-5p
- mmu-miR-181a-5p
- mmu-miR-1896
- mmu-miR-195a-5p
- mmu-miR-19b-3p
- mmu-miR-205-5p
- mmu-miR-206-3p
- mmu-miR-21a-5p
- mmu-miR-223-3p
- mmu-miR-23a-3p
- mmu-miR-23b-3p
- mmu-miR-24-3p
- mmu-miR-26a-5p
- mmu-miR-297a-5p
- mmu-miR-297b-3p
- mmu-miR-298-5p
- mmu-miR-29c-3p
- mmu-miR-301b-3p
- mmu-miR-3064-5p
- mmu-miR-3075-5p
- mmu-miR-3085-3p
- mmu-miR-3089-5p
- mmu-miR-322-5p
- mmu-miR-324-3p
- mmu-miR-340-5p
- mmu-miR-342-3p
- mmu-miR-343
- mmu-miR-344-3p
- mmu-miR-344c-3p
- mmu-miR-3471
- mmu-miR-34b-5p
- mmu-miR-362-5p
- mmu-miR-377-3p
- mmu-miR-381-3p
- mmu-miR-3968
- mmu-miR-466a-3p
- mmu-miR-466d-3p
- mmu-miR-466e-3p
- mmu-miR-466n-3p
- mmu-miR-467f
- mmu-miR-467g
- mmu-miR-494-3p
- mmu-miR-495-3p
- mmu-miR-5101
- mmu-miR-539-3p
- mmu-miR-539-5p
- mmu-miR-541-5p
- mmu-miR-665-3p
- mmu-miR-669f-3p
- mmu-miR-669m-3p
- mmu-miR-709
- mmu-miR-712-5p
- mmu-miR-758-3p
- mmu-miR-7b-5p
- mmu-miR-804
- mmu-miR-875-3p
- mmu-miR-9-5p
